Organism: Rattus norvegicus
Source: Rat Genome Database disease ontology annotations
Evidence codes: ISO sequence orthology

Genes annotated directly (13):
- Ccl17 (C-C motif chemokine ligand 17): ISO PMID:17898016
- Ccr1 (C-C motif chemokine receptor 1): ISO PMID:15951834
- Ccr2 (C-C motif chemokine receptor 2): ISO PMID:10946288
- Cftr (CF transmembrane conductance regulator): ISO PMID:11243954
- Icam1 (intercellular adhesion molecule 1): ISO PMID:7743671
- Ighe (immunoglobulin heavy constant epsilon): ISO PMID:28695805
- Il1a (interleukin 1 alpha): ISO PMID:8699818
- Mbl2 (mannose binding lectin 2): ISO PMID:11474427 | susceptibility, ISO PMID:16487239
- RT1-Bb (RT1 class II, locus Bb): susceptibility, ISO PMID:23278646
- RT1-Db1 (RT1 class II, locus Db1): susceptibility, ISO PMID:23278646
- Tlr9 (toll-like receptor 9): ISO PMID:18936185 | susceptibility, ISO PMID:18275280
- Tnf (tumor necrosis factor): ISO PMID:8699818
- Tnfrsf1a (TNF receptor superfamily member 1A): susceptibility, ISO PMID:20646338

Disease: allergic bronchopulmonary aspergillosis
An aspergillosis that involves an allergic reaction due to the spores of Aspergillus moulds (A. fumigatus), which colonizes the mucus in the airways causing inflammation. The disease has symptom cough, has symptom wheezing and has symptom fever.
Identifier: DOID:13166
Synonyms: allergic bronchopulmonary aspergilloses; pulmonary aspergillus disease
Parent terms: is a invasive aspergillosis; is a respiratory allergy
